Organism: Rattus norvegicus
Source: miEAA, miRWalk GO mature

microRNAs (34):
rno-miR-18a-5p, rno-miR-200b-3p, rno-miR-221-3p, rno-miR-450a-5p, rno-miR-429, rno-miR-31a-5p, rno-miR-30d-5p, rno-miR-1-3p, rno-miR-98-5p, rno-miR-29a-3p, rno-miR-30e-5p, rno-miR-145-5p, rno-let-7a-5p, rno-miR-499-5p, rno-miR-200a-3p, rno-miR-192-5p, rno-miR-200c-3p, rno-miR-133b-3p, rno-miR-133a-3p, rno-miR-30a-5p, rno-miR-30c-5p, rno-miR-124-3p, rno-let-7d-5p, rno-miR-127-3p, rno-miR-222-3p,
rno-miR-30b-5p, rno-miR-290, rno-miR-134-5p, rno-let-7e-5p, rno-miR-146a-5p, rno-miR-494-3p, rno-let-7e, rno-miR-21-5p, rno-miR-215

microRNA set: GO0005730 nucleolus
